BL7472 (ADRM1)
Homo sapiens, Harmonizome dataset NURSA Protein Complexes

Set type: protein complex
Association: protein-protein complex associations by identification of protein in complex recovered using IP-MS
Measurement: protein complex by immuno-precipitation followed by mass spectrometry

Genes (182):
SMARCC1, SMG1, HNRNPU, WRNIP1, RFC4, CCAR1, HSPA1L, DDX5, RACGAP1, NIBAN2, GTF2I, TAF6, PKP1, CTNND1, RBM39, DDX42, LARS1, PSMD1, SEPTIN9, SMARCC2, GCN1, HSD17B4, PSMC6, IQGAP1, RAD50,
H2AC20, CUL4A, DSP, TET2, SMN2, LMNA, GTF3C1, ANLN, PCMT1, FASN, H4C1, XRCC6, FLG2, TLN1, POLR2E, SRRM2, INPPL1, PDS5A, DNM1L, PCBP2, CCAR2, RPLP0, NPM1, TP53BP1, HSPA5,
MAD1L1, MKI67, HRNR, DDX3Y, PARP1, H2BC3, TNPO2, PSMA8, NUMA1, RPL7, LDHA, SMC1A, RFC5, H2AC14, USO1, RFC3, CDKN2AIP, MATR3, UCHL5, PSMD14, RPA2, UBE2Z, INO80E, COPA, HNRNPM,
RANGAP1, DCD, WAPL, H3C13, FUBP1, RFC2, HIP1R, DDX46, SMARCA4, CSTA, PSMD13, IARS1, RBM10, AARD, WDR5, YWHAE, KLC4, MTA2, DSG1, HSPA6, KHSRP, CACYBP, GATAD2A, PCMTD1, GTF3C4,
CAND1, KIF2C, HCFC1, CNOT1, RPA1, PSMD7, SNRPA1, GSTP1, PSMD10, BANF1, TOP2B, DDB1, TPR, INTS1, SPTBN1, TAF5, TRIM28, HSP90AB1, SPTAN1, ABCF3, DNM2, DDX17, SMC2, PAFAH1B2, CSE1L,
RIF1, SYNCRIP, U2AF1, NUP153, LRRC40, RPS2, HSPB1, MRE11, PSMD8, CKAP5, UBQLN1, PBRM1, KPNB1, LYZ, LGALS7B, IPO5, TOX4, PSMD6, KIF5B, HLTF, SMC3, EIF4G1, ACTB, HSPA8, HSP90AA1,
NACC1, TMPO, HSPA1A, HSP90B1, RPS8, TAF10, PCBP1, HELLS, PSMD2, MLH1, PAAF1, SNRPB, FHL3, ATP5F1B, TUBB, KDM1A, RPS4X, EXOSC10, TOP2A, HDLBP, XRCC5, IRAG2, FLNA, CLASP1, SNX2,
CDC5L, PFKL, SFPQ, MSH2, CNN2, NUCLEOLIN, JUP
